# cation channel complex

Organism: Homo sapiens
Source: Harmonizome dataset COMPARTMENTS Curated Protein Localization Evidence Scores
Set type: cellular component
Association: protein-cellular component associations by integrating evidence from manual literature curation
Measurement: association by literature curation

An ion channel complex through which cations pass. (Gene Ontology, GO_0034703)

Genes (143):
TRPC4, CACNB4, CACNA1C, CACNA1D, CACNA1F, CACNG7, KCNS1, KCNJ16, CACNG6, CACNA2D1, KCNMA1, CACNG3, CACNG8, SCN2B, PKD1L1, CACNA1S, SCNN1G, LRRC26, TRPC5, CACNB3, KCNMB3, KCNIP2, SCN4B, PKD2L1, KCNMB2,
KCNMB4, SNAP25, SCNN1A, SCNN1B, CACNG1, KCNJ4, KCNJ5, CACNA1H, KCNJ6, KCNJ1, KCNJ2, KCNJ3, SCN5A, CACNA1B, ASPH, CACNA1E, MICU2, KCNG2, KCNJ8, CATSPERD, CATSPERG, HCN2, CACNG2, KCND3, HSPA2,
CATSPERB, MCUB, KCNQ5, KCNQ2, KCNQ3, KCNQ1, CATSPER3, CATSPER2, KCNB2, CNTNAP2, SCN2A, ABCC8, ABCC9, AKAP6, AKAP9, KCNC4, CACNA1G, SCN10A, CATSPER4, CATSPER1, PDE4D, KCNK1, KCNN1, KCNH4, CACNA2D4,
KCNJ14, KCNJ11, SCN3B, KCNA2, PTPA, KCNA6, KCNC3, KCNC1, KCNA1, KCNK6, PRKACA, SCN1B, KCNA3, KCNH1, KCNH2, KCNA5, CACNB1, CACNB2, FKBP1B, KCNE5, KCNE1, KCNE2, MCU, MICU1, RYR2,
SCN8A, KCNA4, CASQ2, KCNT2, KCNT1, KCNN4, ATP2A1, KCNU1, SCN9A, KCNV1, KCNA10, SCN7A, PPM1A, KCND1, SCN1A, CNGB1, KCNQ4, CATSPERE, KCNA7, CACNG4, KCND2, KCNF1, KCNK2, KCNC2, SCN3A,
CACNA2D2, TRDN, CNTN2, CACNA1A, CACNA1I, KCNIP1, KCNV2, KCNB1, SCN11A, CNTNAP1, CAMK2D, KCNG4, KCNG3, KCNS2, KCNG1, SCN4A, KCNS3, KCNMB1
